Compound: WAY-312083-A
Species: Homo sapiens
Database: Probes & Drugs

Targets (11):
- HDAC1 (histone deacetylase 1): cellular pActivity 5.61
- HDAC10 (histone deacetylase 10): cellular pActivity 4.29
- HDAC11 (histone deacetylase 11): cellular pActivity 4.29
- HDAC2 (histone deacetylase 2): cellular pActivity 4.29
- HDAC3 (histone deacetylase 3): cellular pActivity 4.29
- HDAC4 (histone deacetylase 4): cellular pActivity 4.29
- HDAC5 (histone deacetylase 5): cellular pActivity 4.29
- HDAC6 (histone deacetylase 6): cellular pActivity 4.29
- HDAC7 (histone deacetylase 7): cellular pActivity 4.29
- HDAC8 (histone deacetylase 8): cellular pActivity 4.29
- HDAC9 (histone deacetylase 9): cellular pActivity 4.29
